Organism: Homo sapiens
Source: DisGeNET, all sources
Class: Neoplastic Process

Score 0.3 or more (26):
BRAF, KRAS, ERCC1, SLC67A1, BRCA2, EGFR, PRKN, PIK3CA, TP53, TP63, ERCC6, ERBB2, PTEN, EPHA3, NTRK2, RICTOR, IRF1, NTRK3, RAD21, CSNK2A3, CCND2, CTNNB1, DNMT1, MLH1, RIT1,
MXRA5

Score 0.1 to 0.3 (354):
DNMT3A, AHR, CHRNA3, CHRNA5, CHRNB4, CTNNA1, CYP2A6, ERCC2, CHEK2, CLPTM1L, HYKK, CDKN2B-AS1, DDR1, RAD52, RBMS3, WNK1, FGFR2, KRT8, HLA-A, HLA-B, DNAJB4, MAP3K20, HLA-DQA1, KCNH1, MSH5,
ADAR, ROCK1, MTMR3, SH2B3, POLR1H, ZSCAN31, VTI1A, DCBLD1, NAT2, ACTA2, ACTB, ACVR1B, PARP1, AGER, AKT1, ALB, ALDH1A1, ALK, APC, APEX1, FAS, ASCL1, ATM, AXL, CCND1,
BCL2, BMI1, CASP3, CAT, CAV1, CD44, CDH1, CDK2, CDK4, CDKN1A, CDKN1B, CDKN2A, CEACAM5, CEACAM3, CEACAM7, CHRNA4, CRK, CRP, CRYZ, MAPK14, CSF2, CSF3, CSK, CTLA4, CTNND1,
CYP1A1, CYP1A2, CYP1B1, CYP2B6, CYP2D6, CYP2E1, CYP3A5, CYP21A2, CYP24A1, ACE, TIMM8A, NQO1, DNMT3B, E2F1, EGF, EIF4E, ELANE, ENO2, EPHB2, EPHX1, ERBB3, ERCC5, ESR1, ESR2, EZH2,
FGF2, FGFR1, FHIT, FOXM1, FOXO3, FN1, MTOR, FUS, GABPA, GALK2, GBA1LP, GSTM1, GSTM2, GSTP1, GSTT1, GULOP, HDAC1, HGF, HIF1A, HLA-DOB, HLA-DQA2, HLA-DRB9, HMGB1, HNRNPA2B1, HRAS,
HSPA4, HSPB1, HSPB2, HSP90AA1, ICAM1, IFNG, IGF1, IGF1R, IGF2, IGFBP3, IL1B, IL6, CXCL8, IL10, IL17A, JAK2, KRT19, EPCAM, MCL1, MDM2, MDM4, ME1, MET, MGMT, MKLN1,
MMP1, MMP2, MMP7, MMP9, MMP13, MPO, ABCC1, MSH3, MT-CO2, MTHFR, MTX1, MUC1, MYC, NFE2L2, NME1, NOTCH1, OGG1, SERPINE1, PCNA, PDCD1, ABCB1, SERPINA1, PIK3CB, PIK3CD, PIK3CG,
POU5F1, PPARG, PPP2R1B, MAPK1, MAPK3, MAPK8, MAP2K7, PSG2, PTGS2, PTHLH, PXN, RAC1, RAD51, RAD51B, RAF1, RARB, RET, ABCE1, ROS1, RP1, ATXN2, CCL2, CXCL12, SEMA3F, SHOX2,
SLC2A1, SMARCA4, SOD2, SOX2, SOX9, SP1, SPP1, STAT3, STK11, HNF1B, ZEB1, TERT, TGFB1, TIMP1, NKX2-1, TNF, TNXB, TP73, TTF1, TWIST1, TYMS, VDR, VEGFA, VEGFC, VIM,
XPA, XPC, XRCC1, XRCC3, TRIM26, CXCR4, SCLC1, AIMP2, HMGA2, H2AC6, BECN1, DNAH11, ABCC3, TNFSF10, PROM1, HSPB3, SYNGR2, NUMBL, KLF4, GRAP2, ABCG2, SECISBP2L, KEAP1, CEP170, MVP,
BCL2L11, SLC17A4, FRY, RBM5, MPZL2, PLIN3, YAP1, SCGN, AHSA1, PPP1R13L, POLR1G, HCP5, GADD45G, MORF4L1, IL24, KATNA1, BTN3A1, BTN2A1, ADAMTS7, RASSF1, WIF1, TP53TG1, TUSC2, CRIPTOP6, RALY,
DKK1, PDS5B, EPB41L3, TBC1D9, SIRT1, SMUG1, RNF19A, TENM4, POLDIP2, AK5, HPGDS, EML4, SETD2, BABAM1, CD274, FOXP3, WWOX, ETAA1, CROT, GIPC2, MKS1, CRTAC1, CARMIL1, APOM, SLC12A9,
AHRR, LRFN2, STAMBPL1, TMEM237, SEMA6D, SLC44A4, ARHGAP24, USHBP1, TUBA1C, ATAD1, TMEM132C, MUC16, UCN3, SDR9C7, SLCO6A1, NEK10, PPP1R18, TCERG1L, COPD, NEAT1, MALRD1, GSTK1, MALAT1, LINC00533, LINC00511,
MIR125A, MIR145, MIR146A, MIR155, MIR182, MIR205, MIR21, MIR210, MIR31, MIR34A, STX17-AS1, MIR486-1, POU5F1P3, LINC01829, POU5F1P4, RPS18P9, LINC01347, HOTAIR, ZSCAN16-AS1, LINC00240, LMCD1-AS1, RTCA-AS1, MSH5-SAPCD1, FOXP4-AS1, LINC02831,
LINC01828, SEPTIN14P21, MTCO2P12, H3P10

Score below 0.1, mostly text-mined (3700):
XIAP BRCA1 BSG CYP19A1 DMBT1 FEN1 GAPDH GLI1 GRP H2AX NRG1 HMOX1 HSPA5 IFNB1 IL2 RPSA SMAD4 MMP3 MMP12 MSH2 NBN NFKB1 NRAS PLK1 RBL2
RRM1 SKP2 SNAI1 TLR4 LEPQTL1 TNFRSF10B GPRC5A CADM1 AFAP1-AS1 LINC01194 MIR126 MIR143 MIR200C MIR30A BAX CASP9 RUNX3 CCK CDH13 CLU COL11A2 EGR1 EPHA2 ELAVL2 FOXO1
GPX1 GSK3B FOXA1 IFI27 IDO1 CD82 LGALS1 LRP1 SMAD3 MUC4 PTPA PRKAA1 PRKAA2 MAP2K1 PSMD9 PTK2 SOAT1 SPARC AURKA TCF7L2 TXN XRCC5 TNKS SOCS3 PRMT5
ZNRD2 DCTN6 TMED7 MEG3 PRR11 AKR1B10 CIP2A TICAM2 MIR144 MIR183 MIR195 MIR206 TMED7-TICAM2 TMX2-CTNND1 H3P23 ANXA1 AR BMP4 CD40LG CDK5 CHEK1 COMT CYP3A7 CYP2A13 AKR1C1
EPAS1 ERBB4 FGFR3 FLT4 FUT4 GSTM3 FOXA2 HTC2 IGFBP7 IL4 IL7 IREB2 KDR SMAD7 MEN1 MYCL DDR2 PAEP PRKAB1 PTBP1 ROBO1 SFTPD SOX4 SRC SULT1A1
THBS1 TIMP3 TFPI2 AXIN2 ADAM9 NRP1 GDF15 MSLN POSTN FSTL1 ATP2C1 TLR9 NLRP2 TMPRSS4 CHPT1 SEMA6A MARCKSL1 DHDDS WLS TET1 COL18A1 CBLL2 MIR140 MIR193A MIR19B1
MIR203A MIR29A COMMD3-BMI1 CYP3A7-CYP3A51P NAT1 ACR ACTN4 AKT2 ALPP ANGPT1 ANXA2 ANXA5 BDNF BMP2 CASP8 CASR CD47 CDKN2B CHI3L1 COL4A5 COX8A CRMP1 CXADR DDIT3 GPC5
GJA1 HLA-DRB1 HNRNPC HOXA9 IFNA1 IFNA13 IL1A IL6R IL7R IL13 IL15 JUN KIF5B STMN1 LEP LIG1 LIG4 LOX SMAD2 MMP14 MST1R MUC5AC NEDD9 NOS2 NTRK1
PRDX1 PKM PLAU PRRX1 PTN PTPN11 S100A4 SCD CXCL5 SFRP1 SMARCA1 TAFAZZIN TGFBR2 TGM2 TOP2A TP53BP1 UBE2N SCGB1A1 SEMA3B CCDC6 FOSL1 BAP1 CUL4A NR1I2 F2RL3
IL32 PPIG KL ADIPOQ HNRNPDL NDRG1 LILRB1 RALBP1 CKAP4 UBE2C WWTR1 BBC3 GDE1 UGT1A1 PCBP4 CDCP1 MUL1 SLC2A10 MTDH LIN28B MIRLET7C MIR137 MIR150 MIR17 MIR223
MIR27A MIR30C1 MIR30C2 MIR34B MIR338 MIR196B MIR4435-2HG MIR451A MIR495 UCA1 APOE AQP1 ARR3 BRS3 CALCA CDK1 CHRNA1 KLF6 CLDN7 ATF2 CREBBP CSF1 CCN2 CUX1 DAPK1
DPYD PTK2B FOXF1 GATA3 GLB1 HDAC2 PRMT1 IGFBP2 IL9 INSR IRS1 ITGB1 ITGB3 CYP4F3 MCAM MCC MTR MTRR NOTCH3 PAH SERPINB2 PAK1 PDK1 PGF PML
PON1 PRKAR1A PRKCA MAPK6 RARA RASA1 RPE65 S100A2 SHMT1 SNAI2 SOD1 SPG7 SST ST13 ADAM17 TBX1 TGFBI THY1 TNFRSF1A HSP90B1 TRAF6 TXNRD1 UVRAG VAV1 VIP
VIPR1 WNT7A BAG6 ARHGEF5 RASSF7 EIF3A CCN4 ARHGEF2 SLIT2 NAPSA HDAC9 NR1I3 DNM1L TRIM13 CIB1 ATG7 PDPN HPSE CPSF4 ZHX2 FAM168A DGCR5 DKK3 PDCD4 ZMYND10
IL17D FBXW7 METTL3 PNO1 FSD1 ZNF322 TRIM11 FSD1L ING5 LCS1 MYO18B IL33 CIMIP1 CTCFL MIR214 MIR221 MIR23A MIR29B1 MIR29B2 MIR33A MIR17HG MIR339 MIR449A CXADRP1 SFTPA1
SFTPA2 CD24 JAG1 ALDH2 ANGPT2 APRT FASLG ARHGDIB STS AVP CAMP CASP5 CASP7 RUNX2 CBR1 CCNB1 CD9 CD34 CD38 CDK6 CDX2 CEBPA CFTR CLPTM1 CMA1
CPOX CREB1 CRKL CSF1R CTAG1B CTSL CYP3A4 DAB2 DACH1 DAP DCN DECR1 DMP1 DPP4 DUSP4 DUSP6 DVL3 E2F3 ECT2 ENO1 EPHB4 ERCC4 ETS1 F2R F3
EFEMP1 FGFR4 FOLR1 FUT1 G6PD XRCC6 GGT1 GCLC GPT NR3C1 CXCL1 GRPR GSN CFH HK1 HES1 HSP90AB1 TNC IRF8 ID1 IGFBP1 IKBKB IL1RN IL2RA IL12A
ITGA5 ITGAV KIT LDHA LGALS3 LTA MARCKS MAD2L1 MBL2 MEF2D MFAP1 MST1 MTAP MUTYH MXI1 NHS YBX1 OPRM1 PDPK1 PECAM1 PGR PIM1 PIN1 PLA2G2A PLA2G4A
PLAG1 PLG PRKDC MAPK7 PSMA4 PTPRA PVT1 OPN1LW RMRP RPL36A MAPK12 CCL20 CCL21 MAP2K4 SRSF1 SFTPB SLC16A1 SLPI SMARCA2 SPOCK1 SSTR2 STAT5B TAP1 TCF4 TCF21
PRDX2 THBD TIMP2 TNFRSF1B TPT1 VDAC1 EZR WNT1 WNT5A YWHAZ BTG2 MIA AXIN1 PLA2G6 PLA2G10 CUL3 AKR1C3 DLK1 NRP2 CFLAR SPHK1 SQSTM1 TIMELESS USP14 AURKB
PTTG1 COX5A PTGES CXCL14 BCAR1 PRDX6 TRIM28 IGF2BP1 CXCR6 CTCF NES ADAM28 EBNA1BP2 PTP4A3 USP18 SMG1 CRTC1 BRD4 SRRM2 SEC14L2 KIF4A CABYR LATS2 RGS17 MCAT
MCTS1 IL22 LINC00328 SIRT6 ERGIC3 RTEL1 ERRFI1 SOX18 PAG1 ASH1L PBK MYDGF ACKR3 SALL4 ASRGL1 PPP1R2C CD276 MAP1LC3B SPRY4 MAK16 HTRA3 EGLN2 NLRP3 MED19 CCNY
DDIAS CTAG1A IL27 LINC00319 RAB37 SOX2-OT CENPW MIR10B MIR149 MIR200B MIR222 MIR23B MIR32 MIR93 MIR98 MIR135B MIR375 MIR410 MIR499A PRB2 MIR608 LINC01672 LINC02605 ACLY ACP5
ADA ADCYAP1 ADCYAP1R1 ADH1C ADH5 ADRA1A ADRA2B AGT ALOX15 ANPEP BIRC2 BIRC3 BIRC5 AQP5 AREG RHOA ARRB1 ATF3 ATHS ATR BACH1 BCL2A1 BPHL CAD CALCR
CCNH CD40 CD59 CD74 CDC42 CDH2 CHKA CHUK CCR6 ABCC2 SLC31A1 MAP3K8 CPD CTNND2 CTSB CYP2C19 CYP2C9 CYP2F1 CYP17A1 CYP27B1 GADD45A DLX5 DRD2 ATN1 DUSP1
DUSP2 TYMP EDNRA ELF3 ENG ETV4 F2RL1 FASN FBP1 FGF1 VEGFD FLT3 FOLH1 FOLR2 FOS GAST FUT8 GABRA3 GATA6 GDF1 GDF10 GDNF GHRH GJB2 GPC3
GLS GPR42 GPX3 GSTA1 GTF2H1 HELLS HK2 HMGA1 NR4A1 HOXA5 HOXD3 HP IDH2 IGFBP4 CCN1 IL6ST CXCR1 CXCR2 INSM1 IRF2 IRF3 ISG20 JAK1 LAMB3 LGALS3BP
LMO1 LUM TACSTD2 MCM2 MEOX2 MMP8 MMP10 MPG MRC1 MSI1 MYD88 NUCLEOLIN NEDD4 NEK2 NFATC1 NTS NTSR1 ODC1 PAX6 PDGFRA SERPINF1 PLA2G1B PLRG1 POMC PPARA
PPARD PPIA PROS1 PSMD7 PTGIS PTH PTPN13 RAD9A MOK REG1A RELA REN REV3L RNASEL RNH1 RPS6KA3 RRAD S100A8 S100A9 S100B SARS1 SAT1 SATB1 CCL5 CCL22
CX3CL1 SET SLC1A5 SLC5A2 SLC19A1 SSTR4 STAT1 STAT5A STAT6 SYK SYT1 TAC1 TBXA2R TEAD1 TFRC THBS2 TK1 TM7SF2 TMPO TOP1 TRAF2 TSC1 TSG101 UBA7 UCP2
UGT2B17 USF2 VHL VIPR2 NSD2 WT1 YY1 PRDM2 PTP4A1 PAX8 DEK NR4A3 SLC7A5 RBM10 RECK PARG TNFSF11 PEA15 HYAL2 IQGAP1 ALKBH1 MBD4 MBD2 BTRC SPAG9
PRC1 ANGPTL1 USP10 USP8 MTA1 EXO1 LPAR2 MSC PIWIL1 KIF23 CIRSR GTF2IRD1 CARTPT RGS6 ISG15 PCLAF RASSF2 SCO2 PDCD6 ABCC5 HUWE1 EBI3 RBM6 RABEPK ABCC4
PAK4 LANCL1 AKR1A1 TUBA1B DLC1 PIAS3 CPQ FBLN5 KAT5 AGR2 NPRL2 KDM5B CCL27 SMR3B PRDX3 BTG3 RAB40B COPS5 RIPK3 WDR5 LZTS1 KLF8 MMRN1 TPX2 SATB2
USP24 CBX7 SEZ6L TSPAN12 SNHG1 SUN2 ABI3BP ATRNL1 AGO1 HAVCR1 PDLIM3 TMEM97 SGSM3 TBK1 PSAT1 ATL1 ING4 MZB1 KLF3 HDAC7 TDP2 RSF1 SHC3 MBD3 DLL4
NSD3 SARS2 NAT10 ZNF654 LARP6 USE1 RETN PNPLA2 PDSS2 AICDA MTA3 ANKRD36B TRIB3 HAMP OPRPN GAS5 NOD2 HHIP GORASP1 STK33 GGCT WDR77 VTCN1 SUV39H2 LIN28A
NANOG SRCIN1 NECTIN4 NUF2 RASSF5 SOX7 HOPX AFAP1L2 WNT3A EGLN3 CYTOR IL17F CYGB OR2AG1 LYPD4 PDIK1L PLB1 SHISA3 SPAAR CRTC2 TRIM65 TRIM59 ARMH1 SKA2 FENDRR
MIR107 MIR10A MIR122 MIR130B MIR134 MIR139 MIR142 MIR18A MIR186 MIR187 MIR191 MIR196A2 MIR197 MIR19A MIR20A MIR204 MIR22 MIR25 MIR301A MIR320A MIR34C MIR96 MIR148B MIR330 MIR335
MIR361 MIR423 MIR146B FLVCR1-DT RASSF10 MNX1-AS1 GGTLC5P MIR33B MIR411 MIR660 GGTLC3 GGT2P CCR2 GGTLC4P MIR876 MIR708 MIR1284 MIR1246 MIR1236 HOTTIP OCLN PCAT6 MIR5100 H3P28 ABCA4
ABL1 ABO ACACA ADAM8 ADARB1 ADM ADRB2 AGTR1 AGTR2 AK4 ALDH3A1 ALOX15B ALPI AMFR ANXA4 APAF1 KLK3 RND3 ARSA ASAH1 ATF4 ALDH7A1 B2M BAG1 BARD1
BCL2L1 PRDM1 BMP6 BMP7 BNIP3 BRDT KLF5 BUB1 TSPO C1QBP C5AR1 CA8 CA9 CA11 CALB2 CALM1 CALR CALU CASP1 RUNX1 CBS CCNG1 CD1D CD14 CD28
CD80 CD36 CD68 CDC6 CDC25A CDK7 CDKN1C CDKN3 CEBPB CFL1 CGA CHKB CHRNB3 CKS1B CCR1 CCR4 COL1A1 COX7A1 CLDN3 CRABP2 CRYGD CSH1 CSH2 CSTA CTSD
CX3CR1 CYBB CYLD CYP2D7 CD55 DDX3X DHX9 DIO3 DNASE1 DPYSL2 DPYSL3 DSC3 DSG3 DSP HBEGF DVL1 EDNRB EEF1A1 EEF1A2 EIF4G1 ELAVL4 EMP1 CTTN EP300 EPHA1
ETFA ETS2 EXTL3 EYA2 ACSL3 FER FOXC2 FLNA FLNB FLT1 FOSB FRA16D NR5A1 FUT2 FUT5 FUT7 FYN GAB1 GAS6 GATA4 GBE1 GCK GHR CBLIF GJB1
GCLM GLDC GLI2 GLUD1 GPX2 GPX4 GSPT1 HIC1 HOXA1 HOXA11 HOXC8 HOXD13 HPGD HPRT1 HSD11B2 HSF1 HSPA1A HSPA1B HSPA2 IAPP ICAM3 IL2RB IL18 ILK ING1
IRF5 IRF6 ITGA2 ITGA9 ITGAM EIF6 ITPKA JUNB JUND KARS1 KCNK3 KIR3DL2 KPNA2 KRT7 KRT17 KRT18 L1CAM LAMC2 LCN2 LEPR LGALS9 LIF LMNA LMO7 LOXL2
LPP TM4SF1 NAA10 SMAD6 MAGEA2 MAGEA3 MAGEA4 MAP1B MB MBD1 MDK MAP3K5 ATXN3 MMP11 MNAT1 MSR1 MT1A MT1G MT1JP MT1X NUDT1 MTHFD1 MYCN MYLK NEU1
NF2 NFKBIA NFYA GNE NMB NME2 NT5E OAT TNFRSF11B OXA1L PAFAH1B1 REG3A PAWR PDCD2 PDGFRB PDK4 ENPP2 PER1 PFN2 PGD PGK1 SLC25A3 PIGR PIK3R1 POLB
POLD1 PPP1R1A PPP2R1A PRG2 PRKCB PRKCD PTGER4 PTGS1 PTK7 PTMA PTMAP4 PTPN3 RAP1A RB1 RBBP6 RNASE3 BRD2 RNU2-1 SNORD15A RORB RORC RPL17 RPS6KA1 RPS15A RXRA
S100A6 S100A12 S100A13 SAI1 SERPINB3 SERPINB4 SCT CCL4 CCL7 CCL19 CXCL6 CXCL11 SDC1 SFRP4 SRSF2 SRSF5 ITSN1 SIAH2 ST6GAL1 SIX1 SLC3A2 SLC5A5 SLC6A3 SLCO2A1 SLIT3
SNCA FSCN1 SRY ST14 NEK4 SUV39H1 TAGLN TAT TRBV20OR9-2 TEK TERF1 TFAP2A TFAP2C NR2F2 TFDP1 TGFA TGFBR3 TLE1 SEC62 TNFAIP3 CRISP2 TRC-GCA24-1 TTR UBE2I SUMO1
UGT8 NR1H2 USP1 VCAM1 TRPV1 WEE1 WNT3 WNT7B XIST XPO1 XRCC4 ZYX MOGS USP7 REEP5 TFEB TUSC3 SHOC2 CUL5 CDR3 MLRL NCOA3 H4C9 H4C1 H4C4
H4C6 H4C12 H4C11 H4C3 H4C8 H4C2 H4C5 H4C13 H4C14 MAD1L1 ULK1 NR0B2 CAVIN2 CUL4B MAP4K3 PPM1D IFITM1 USO1 PSMG1 NUMB SOCS1 IRS2 TNFSF13 ADAM15 TNFRSF6B
TNFRSF10D TNFRSF10A IL18R1 APLN PER3 CCNA1 CPNE1 CHRNA6 PLOD3 TRPA1 SELENBP1 LIMD1 HAP1 PKD2L1 SYT7 USP6 NMI LATS1 PDCD5 NEURL1 EBAG9 LRRFIP1 XPR1 MTA2 CACNA2D2
CD163 LONP1 NTN1 QKI NPEPPS RBM39 CYTIP TRAF4 KDM4A VGLL4 IST1 SPATA2 MELK SETDB1 WDR1 AKT3 SRA1 HDAC6 HDAC5 FRAT1 ABCB6 PTPRU EDIL3 RAD50 ARL4C
LRPPRC TRAP1 OPTN TOB1 FAM13A G3BP1 RAMP2 STUB1 TUBB3 NOD1 RACK1 NDC80 FST NXF1 CRTAP SEMA4B PRDX4 HTATIP2 SLC34A2 CCT4 SLCO1B1 TXNIP IGF2BP3 KHDRBS1 EBP
FUT9 USP39 PGRMC1 PPARGC1A LYVE1 EHD1 STIP1 SLC27A3 SLC27A2 TENT4A SOX30 ADAMTS8 CEP43 ZWINT WDHD1 POLI KLK8 ITGA11 XRN2 VASH1 CILK1 KLRK1 MAPRE1 SIRT2 PTGR1
NT5C2 NINL LIMCH1 FAIM2 KDM1A KDM4B USP33 PHLPP2 KANK1 NEDD4L SIRT5 RYBP TARDBP CD2AP NUP62 LDOC1 CIZ1 SPDEF TNFAIP8 ARMC8 TRIM58 POT1 SAMHD1 SH2B1 TMEM98
PRPF31 FBXW2 PHGDH FBXO22 GNL3 LHX6 FOXD3 PELP1 FOXP1 DKK4 DKK2 AGO2 IL37 IL17C IL17B DHDH TOX3 POLL POLM DLL1 RGCC PHPT1 DROSHA UHRF1 SENP1
CCDC106 LINC00312 ERVW-1 STOML2 G0S2 F11R DCTN4 NUSAP1 ZBTB7A POLK REV1 DCDC2 METTL13 NLK RAB23 DUOX1 TREM1 KRT20 DDIT4 UGT1A7 UGT1A6 FEV XAF1 TRIM44 TRIT1
SYTL2 ESRP1 CC2D1A SDHAF2 SLC52A1 ANO1 CEP55 PBRM1 MOB1A DNAI7 STYK1 LGR4 TNFRSF19 SOX6 ASAP3 BTBD7 CHFR WWC3 RCC2 SULF2 MMP26 DIABLO SLC2A4RG PMEPA1 TWSG1
RAB25 SMURF1 PELI1 S100A14 GATAD2B KLHL1 POLD4 CXCL16 ACE2 AFAP1 TP53AIP1 PRDM16 GOLPH3 BCL11B PINK1 BRD9 LYNX1 PRR14 TRPM8 FTO BIRC7 E2F8 ELMO3 SHCBP1 TLCD3A
RABEP2 LINC00472 PDCD1LG2 HM13 SLC38A1 SHARPIN ITCH REG4 MAGT1 KAT8 ANTXR1 LOXL4 MINDY4 CAMKK1 SARNP ZBED3 SNORD35B SPINK7 SPZ1 POFUT3 RIOX2 RSPO3 MFSD2A TNS4 SNHG7
SACK1A SNORD14B SNORD14C SNORD14D SNORD14E ABCC10 CABLES1 CDCA5 SLC46A1 LINC00313 ARL11 HSPA12B H4C16 TC2N KLF17 RBM45 CHODL ROMO1 IL34 SIK1 HORMAD2 DAB2IP SLFN5 CCDC116 APOBEC3H
DACT2 DDX53 POFUT4 IMMP1L DAND5 RDM1 PRSS55 CT83 MAPK15 NEIL2 TMEM196 IS1 CLCP1 HNF1A-AS1 LYPD5 DOK7 SNHG15 TUSC1 ZAR1 S100A7A LINC01139 NANOS3 MACC1 PWAR4 GSEC
LIAT1 HAGLR LINC00336 MIRLET7A2 MIRLET7B MIRLET7I MIR106A MIR129-2 MIR130A MIR132 MIR141 MIR15B MIR198 MIR212 MIR27B MIR299 MIR30D MIR99A LINC00857 XRCC6P5 MIR324 MIR328 MIR367 MIR374A PLF
MIR378A MIR379 MIR381 MIR383 RGMB-AS1 H4C15 MIR431 MIR485 MIR490 MIR493 MIR494 MIR193B MIR497 MIR517A MIR503 MIR506 SCFV MIR564 MIR615 MIR622 MIR641 MIR663A LINC00460 LINC01433 POTEF
KRT8P3 MIR300 MIR873 MIR301B C20orf181 SYCE1L TMC6 SACK1A-AS1 MIR1224 BOP MIR1244-1 ZEB2-AS1 LINC00673 LUCAT1 MINCR MICA RPL17-C18orf32 KLRC4-KLRK1 RAB4B-EGLN2 ERVK-2 ERVK-12 ERVK-20 ERVK-22 ERVK-18 ERVK-11
PGR-AS1 ERVK-32 MNS16A AADAC AAMP ABCA1 ABCA3 ACAT1 ACP1 ACTBP2 ACYP2 ADCY1 ADD1 ADH1B ADORA3 AP2A1 AFP AK2 ALCAM ALDH1A3 ALDOA AKR1B1 ALOX12B AMPD1 AMPH
ANK1 ANXA3 APCS APEH APOA1 APOB AQP8 APOC3 AQP3 ARAF ARF6 ARG2 ARHGAP1 ARHGAP5 ARHGAP6 BMAL1 ASL ASNS ASS1 SERPINC1 ATD ATF1 ATOH1 ATOX1 ATP1A1
ATP12A ATP2A2 ATP2A3 ATP4A ATP6V1E1 ATP7B AZGP1 BAD BAK1 BCAT1 BCL2L2 BCL6 BCL9 BCR BCYRN1 BID BMP1 BMX BST1 KLF9 BTF3P11 BUB1B C2 CA12 CALM2
CALM3 CANX CAPNS1 CASP2 CASP4 CASP10 CAV2 SERPINH1 CCND3 CCNG2 CCT6A CD19 CD22 CD27 CD86 TNFRSF8 TNFSF8 CD33 ENTPD1 ENTPD5 CD69 CD70 CD79A CD151 CDC20
CDC25B CDC25C CDC34 CDH4 CDH5 CDH6 CDH11 CDK3 CDKN2D CETN1 CEACAM4 CHAT CHM CHN1 CHRNA7 TPP1 CCR3 CCR7 CCR8 CNGB1 PLK3 CNN1 CNTN1 COL4A1 COL4A2
COL6A3 COL11A1 CP CPB2 CLDN4 CR1 CRY1 CRY2 CRYAB CSE1L CSNK1E CSNK2A1 CSNK2A2 CSNK2B VCAN CST3 CSTB CSTF2 CTSG CTSK CTSS CYP2C18 CYP4B1 CYP26A1 CYP27A1
DAPK3 DAXX BRINP1 DBH DCC DCK DDB2 DDOST DDX5 DEFB1 GSDME DHCR24 DKC1 DLD DMD SARDH DNM2 TRDMT1 DRD1 DRD4 DSC2 DSPP DTX1 DTYMK DUSP5
DUT DYRK1A E2F2 ECE1 ECH1 LPAR1 S1PR3 EDN1 EEF1B2 EEF1B2P2 EEF1G EEF2 EFNA1 EFNA3 EIF4A2 EIF4EBP1 EIF4G2 ELAVL1 ELK1 ELK3 ELN MARK2 EMP2 EMP3 EMX2
ENO3 EPHA4 EPHA5 EPHA7 EPHB1 EPHB6 EPHX2 EPO EPOR EPS8 EREG EYA4 ERCC3 ERF ERG ESRRA ETV5 F9 F13A1 F13B FABP4 FANCD2 ACSL1 ACSL4 FAP
FAT1 FBLN2 FBN1 FBN2 MS4A2 FCN2 FDFT1 FDXR FES FGA FGF3 FGF9 FGF10 FGF13 FGR FOXC1 FOXD1 FOXE1 FLI1 FLOT2 FMO3 FPR1 FPR2 FRK NR5A2
FUT3 GAD1 GAGE7 GALC GALNS GALNT3 LRRC32 GATA2 GC GCHFR GCNT1 GDF2 MSTN GDI2 GEM GFER GFI1 B4GALT1 GH1 GHSR GNAI2 GOLGA2 SFN GPI GPR4
CXCR3 GPR19 GRB2 GRIA2 GRN GSS GSTA2 GSTA4 GSTM4 GTF2H3 GTF2H4 GTS GUSB GYPA GYPB GYPE GZMA GZMB HADHA HAL HAS2 HBE1 HDGF HGFAC UBE2K
HIVEP1 HLA-DOA HLA-DRB4 HLA-G HLA-H HMGB2 HMGB3 FOXA3 HNF4A HNF4G ONECUT1 HNRNPA1 HNRNPK HNRNPU HOXA4 HOXA13 HOXB@ HOXB2 HOXB7 HOXB9 HOXC9 HOXC10 HOXD8 HPD HPR
ERAS HRG HSD17B1 HSF4 HSPA1L HSPA8 HSPA9 HSP90AA2P HSPD1 DNAJB1 HSPG2 FOXN2 ICAM2 MRPL58 ID4 IDH1 CFI IFIT2 IFNA8 IFNAR1 IFNW1 IFRD1 IGF2R IGFBP5 IGFBP6
IGHE IGSF1 IL4R IL5 IL9R IL12B IL13RA2 IL16 TNFRSF9 ILF3 IMPA1 ING2 INPP5D INSL4 INSRR EIF3E IRF7 ITGA7 ITGAX ITGB4 ITGB6 ITGB8 ITIH1 ITPKB JAK3
JARID2 KCNJ5 KCNQ1 KIF2A KIR2DS1 KISS1 KLK1 KLK2 KLKB1 KLRB1 KNG1 KIF22 KPNA4 KRT5 KRT14 LASP1 LCP1 LDHB LDLR LECT2 LETM1 LGALS8 LIMK1 LMNB1 LNPEP
LPL IRAG2 LRPAP1 LSP1 LTB LTF LYN MXD1 SMAD1 MAFG MAGEA1 MARS1 MATK MAX MCM5 MCM7 ADAM11 MECP2 MAP3K1 MAP3K3 MEOX1 MEST KITLG CD99 MID1
MIF CXCL9 MIP MIPEP KMT2A MME MMP15 MMP19 MOS CD200 MPL MRE11 MSMB MSN MT1B MT1E MT1F MT1H MT1M MT1L MT3 MT-CO1 MTNR1A RNR2 MUC2
MUC3A MUC6 TRIM37 MMUT MYBL2 GADD45B MYH6 MYH9 MYO6 MYO7A MYO9B MYOD1 NAB2 CEACAM6 NCAM1 NCBP1 NCK1 NDUFS1 NDUFS2 NDUFS8 DRG1 NEDD8 NELL1 NEFL NF1
NFATC2 NFIB NFIL3 NFKB2 NFYB NGF NGFR NHLH1 SNU13 NINJ1 NIT1 NMBR NOP2 NOS3 CNOT3 NPY NOTCH2 NPAS2 NPC1 NPPA NPR1 NPTX1 NTHL1 ROR1 ROR2
NUCB2 NUP98 NR4A2 OAP OAS3 ORM1 OXTR P2RX1 P2RX3 P2RX4 P2RX5 P2RX7 P2RY1 P2RY2 PEBP1 PAM PAPPA PAX3 PAX5 PBX2 PCBP1 PCDH7 PCK2 CDK16 PCYT1A
PDE4A PDE4D PDE7A PDGFA PDGFB PDK2 ENPP1 PFDN1 PFKFB3 ABCB4 PHB1 SERPINA4 SERPINB5 PIK3R2 PITX1 PKD1 PKP1 PKP2 PLAGL2 PLAUR PLCD1 PLCG1 PLEC FXYD3 PLOD2
PMAIP1 PMS1 PMS2 PODXL POLE POR POU3F1 PPA1 MED1 PPBP PPM1A PPP1CA PPP2R2B PPP2R2C PPP2R5C PPP2R5E PRCC SRGN PRKCI PRKCZ MAPK9 MAP2K2 MAP2K3 MAP2K6 PRL
PRNP KLK7 PRTN3 PSD PSMA6 PSMB6 PSMB9 PSMD2 PSMD8 PSPH TAS2R38 PTCH1 PTGFRN QSOX1 PTPN1 PTPN2 PTPRB PTPRD PTPRG PTPRH PTPRJ PTX3 PVR NECTIN1 NECTIN2
PYCR1 RAB1A RAB5A RAC2 RAC3 RAD17 RAD23A RAD23B RAG1 RAN RAP2B PLAAT4 RASA2 RASGRF2 RBL1 RBM4 RDX RECQL REG1B RENBP UPF1 REST RFC5 TRIM27 RHO
RING1 RNASE1 RNF2 ROM1 RORA RPA1 RPL19 RPL22 RPL29 RPL39 RPN2 RPS6KA2 RPS6KB1 RRAS RTKN RTN1 RYR1 S100A1 SORT1 S100A3 S100A7 S100A11 SAA1 SAA2 SCML1
SCN7A SCNN1A SRL CCL3 CCL13 CCL18 CCL25 SDC2 SDCBP SDHC SEL1L SELE SELP SELENOP SRSF7 SFTPC SCG5 SHC1 FBXW4 SHMT2 PMEL SIPA1 SIX3 SKP1 SLAMF1
SLC1A7 SLC2A3 SLC6A2 SLC6A8 SLC14A1 SLC18A1 SLC18A2 SLC25A1 HLTF SMARCB1 SMARCD1 SMARCE1 SMO SMS SNCG SNRPD3 SNX1 SNX2 SOD3 SOX1 SOX5 SOX15 SOX12 SPAG4 SPN
SQLE SREBF1 SRF TRIM21 SSAV1 SSBP1 SSRP1 SSTR1 SSTR3 SSTR5 STAT2 STAT4 STATH STC1 SULT1E1 ABCC8 XCL2 MAP3K7 TAP2 TAPBP TARBP2 TBX2 TCF3 TCN1 TCP1
PPP1R11 CRIPTO3 TDO2 TEP1 TERC TERF2 TF TFAM TFAP2B TFF2 TFF3 TFPI TGFB2 TGFBR1 TGM1 THOP1 THPO TIAM1 TIE1 TJP1 TLE4 TLR2 TLR3 TLR5 TSPAN8
TM4SF4 TMSB4X CLDN5 TOP2B TP53BP2 TPBG TPI1 TPM4 TPO NR2C2 TRAF1 TRE-TTC3-1 TRO TRPC1 TRPM2 TRPS1 TSC2 GFUS TTK TYRO3 U2AF1 UBE2E2 UBTF UCHL1 UCN
UGDH UCK2 UMPS UNG UQCRFS1 UTRN KDM6A VASP VAV2 VCL VDAC2 VEGFB VGF VRK1 VSNL1 VWF XDH XRCC2 YES1 YWHAG ZFX ZIC1 ZIC3 ZNF143 ZBTB16
TRIM25 ZNF184 ZNF185 SLC30A1 MAP3K12 AIR PXDN ST8SIA4 PRRC2A CUBN PTP4A2 YEATS4 CLLS2 GATD3 DVL1P1 USP9X H3-4 CDC45 FZD1 FZD8 H3C1 H3C4 H3C3 H3C6 H3C11
H3C8 H3C12 H3C10 H3C2 SPOP TPST1 KLF11 IRS4 RGS5 PIK3R3 ELP1 HAT1 GAS7 YBX3 COPS3 CBX4 BHLHE40 DENR KHSRP RUVBL1 STC2 HSD17B6 OASL LAMTOR3 PDE5A
EIF3J VAMP8 RIPK1 TNFSF9 CD164 RGS11 TNFRSF11A TRIM24 BANF1 FGF18 INPP4B FGF16 SOCS2 HDAC3 TSC22D1 KAT2B CDK5R1 FCGBP PER2 SYNJ2 ARHGEF7 CDC16 ZPR1 EIF2B5 CPNE3
SKAP2 WASF1 CDK5R2 H3C7 P4HA2 USP13 WASL BRSK2 BAZ1B CCRL2 SEMA5A UBE2M RPL14 DOK2 ARTN CLDN12 CLDN6 CLDN2 CLDN1 DIRAS3 RGN SMC3 P2RX6 AIFM1 CCNB2
CBFA2T2 NEMF DYRK1B CTDP1 SLC28A1 IL33R ZW10 SLC33A1 DCLK1 MAGI1 NOG UBE2L6 AIMP1 PDLIM7 MAPKAPK2 CYTH2 TRIP13 TCEAL1 NHERF1 ZFYVE9 PLAA RECQL4 SELENOF LPXN MYLKP1
MED23 EIF2AK3 ATG5 TBX4 MAGED1 ADAMTS1 EEF1E1 EI24 RAB3D CCL4L2 NR1D1 CLOCK APOBEC3B AKAP12 ABCG1 KLK4 LMTK1 TESMIN CLCA2 FEZ1 MDC1 PHF14 GREB1 BZW1 ESPL1
SART3 CCP110 SETD1A TBKBP1 HDAC4 TOX DLGAP5 BMS1 GIT2 NUP58 ARHGEF11 ARHGEF17 GINS1 ZEB2 GAB2 C2CD5 RUSC2 MAGI2 TRIM66 TOX4 MFN2 KIF14 ARHGAP25 MAGEC1 AMMECR1
HS3ST2 TNFSF15 MED12 NR1D2 THOC1 TANK PDCD6IP TROAP RANBP9 UBA2 ACTR3 TSPAN2 PPIF KIF20A HIPK3 MBNL2 ABI2 PDZK1IP1 ATP6AP2 TENM1 PSME3 TOPORS OLIG2 CTDSPL CDK2AP2
AKAP8 TRAIP CTPP IKZF1 SMYD5 HMG20B KLF2 MYL9 WFDC2 RAPGEF3 SPON2 C1D MCRS1 FAM3C MAD2L2 TACC3 MERTK CAP1 ENOX2 CARM1 NCOA2 SEMA4D APPBP2 CIB2 IPO8
IPO7 P3H3 GLRX3 ANP32B PROCR AKAP3 CCT2 TXNRD2 MTHFS CDC42EP3 PDLIM5 SPAG5 MYL12A RAD51AP1 CAMKK2 SCGB1D2 YKT6 SPINT2 DLL3 CLDN16 AP4B1 POLQ OGA PLK4 SIX2
MAP3K2 CHL1 GIPC1 PLAC1 ARPP21 WDR4 CYSLTR1 SEPTIN9 ALDH1L1 PDE10A SLC26A1 USP19 NMU FGL2 MALT1 JTB BRD8 SUB1 MORF4 HNRNPA0 TOMM34 KCNQ1OT1 IMMT SLC27A4 KIF2C
CCDC85B GLIPR1 KLK11 RAB35 DSTN PIM2 NUS1P3 NUDT21 OGFR WWP2 CYB561D2 TOPBP1 ADAMTS13 ADAMTS5 RPP14 KRR1 PRDM5 KIF3A HHLA2 PSIP1 FAM107A TREH PKP3 NISCH ANXA10
IRAK3 RASSF8 PADI2 KLF12 PARK7 COPE VSIG4 STK38 PHB2 ACOT7 MGLL NID2 FRMPD1 FNDC3A MLXIP MORC2 RUFY3 NCBP2 SEPHS1 P2RX2 TRIM32 PAXIP1 MAST1 KDM2A DAAM1
PLCH1 ERP44 KDM4C PEG10 NFASC PHF8 MPRIP NUP205 TTLL12 LPIN1 RGL1 RCOR1 ATG4B ARL6IP1 ACSBG1 SULF1 SIK2 PHLPP1 OTUD3 USP22 SASH1 SYNM SYNE1 LARP1 PPP1R13B
UFL1 SIK3 DICER1 SIRT4 SLC44A1 ABCB10 HEY1 ICMT GCAT CBX5 ETHE1 DAAM2 POFUT1 SCRIB MMD PRAME RBFOX2 RASD2 CDK20 PADI4 PDSS1 HEBP2 AMACR CORO1C DAPK2
BACE1 POLA2 SLC7A11 TMEFF2 BAMBI KLK5 NOCT MTO1 PRDX5 NIPBL RAB26 MOB4 DCAF12 BRMS1 SOSTDC1 CLIC4 TSLIG3A GLCE CHD5 KLK13 HERC4 DCAF4 KIFBP TES RSL1D1
INTS1 TIAM2 NKX2-8 FBXO8 FBXO6 FBXO4 AATF MYEOV GREM1 VCX HBP1 PABPC1 NPTN ACAD8 SND1 ANKRD1 NSG1 B3GAT1 INVS GPR78 C5AR2 ERLEC1 LSM1 BHLHE22 SLCO1B3
TRIB2 LAMTOR2 NTMT1 CPS1-IT1 STXBP6 LINC00339 SCG3 PYCARD MYLIP CLEC2D RACGAP1 USP25 CARD10 OLA1 CPSF1 EEF2K RMC1 OBP2A BICRA EFEMP2 SPANXA1 ADGRE2 KLK12 RRM2B DUOX2
NOX4 SYCP3 DEF6 GEMIN4 MBL3P HDGFL3 TRAT1 DERL2 DESI2 ADIPOR1 ANGPTL4 RLIM SDF4 LEF1 PLEKHO1 HERC5 PLCE1 CPA4 CLDN18 IGF2-AS ABI3 PHF20 TBC1D7 TFDP3 GOLM1
BPIFA1 TIMMDC1 SLC25A37 GASK1B PLAC8 TNFRSF12A HOOK1 UBR5 PPME1 SCARA3 MAGEC2 YTHDF2 ISYNA1 GTSE1 LARS1 ANAPC11 VTA1 LGSN ARMCX3 PIAS4 RTRAF SF3B6 PTRH2 TMEM8B CDK12
ADA2 SPA17 LRP1B HDL3 BCO1 FXYD5 FTHL17 FAM3B CYTL1 WNT4 ANLN RIN2 MIEF1 RBM47 EPB41L4A-DT DDX49 ING3 EGLN1 LZTFL1 PAF1 TMEM106B CRLS1 RRN3 LY6K PPP1R12C
RNF111 BNC2 ZCCHC10 TRPM7 CASZ1 DUS2 BANP PINX1 HCFC1R1 TESC TUG1 PHIP ATG16L1 SLC38A4 RALGPS2 CDCA8 PRMT6 TRIM62 UBA6 TMEM100 QRSL1 BRF2 LAPTM4B HJURP IMPACT
TMEM176A LRRC59 MCM10 MACROH2A2 GPRC5D DDX43 SAGE1 IL17RB CHRNA9 FERMT1 SLC39A4 DEPDC1 NSUN5 VAC14 POLR3B CCDC88A NDC1 DOK4 ENAH EXOC1 TDP1 CMTR2 KDM3A CAND1 ARHGAP15
BRK1 GABRQ GPRC5C MESP1 ALG1 PCDHGB6 SUSD2 CTNNBL1 GKN1 RPRM CCL28 CHST7 EIF5A2 POLE4 SUCNR1 SPHK2 RAD18 TCIM COXFA4L2 DHX33 BMAL2 DUSP22 EMSY OTUD7B KIF15
CTNNBIP1 PDXP CASS4 TIGAR GOPC RTN4 PAK5 DENND11 ARFGEF3 SMAGP PBXIP1 RHOJ RAB22A CYP20A1 SPC25 AS3MT CNOT6 NLN KIDINS220 MTUS1 CGN ZNF398 PCDH10 MRTFA TRMT9B
SH3RF1 ZSWIM5 CAMSAP3 SEMA4G MARK4 SUGP1 MUC3B PTBP2 SCAF1 KMT2C SINHCAF IL21 RXFP1 SAV1 ALX4 FKBP10 MRPL17 FKBPL CLSPN KIF13A TSPYL2 PERP MCCC2 SAMSN1 MOAP1
FN3K CARD9 PDLIM2 ARHGEF28 FBRS SOX17 NSD1 KLHL25 ATG3 GPR135 SMURF2 ILRUN IL25 PORCN NIBAN2 UBE2Z CAPRIN2 DDA1 AHNAK NABP2 PRRG4 ELOVL6 RETREG2 DERL1 MMP28
BHLHE41 HMGN5 CDC73 SLC52A2 TIPE2 FAT4 MCPH1 ARHGAP10 CENPU RIOX1 TBL1XR1 AAGAB SNIP1 TTC21B NAA40 PEAK1 LPCAT1 CCNP NOL10 DENND2D ATAT1 GRHL2 MINDY3 NAA25 LCAL1
TUBA4B BAIAP2L2 VCPIP1 HKDC1 ALPK1 TRIM45 FER1L4 EPC1 ULBP1 TNKS2 ITIH5 SETD7 LNPK POLR1HASP DCSTAMP MAGED4B TXNDC5 PDRG1 DIAPH3 DOCK8 ADAMTS12 RNF146 QTRT1 ZNF93 INO80B
DDX59 BCL2L12 DYNLRB1 SESN2 SLC4A9 CRISPLD2 RIOK1 ATG10 MARVELD1 HDAC10 RASSF4 CCDC8 TMPRSS13 USP44 ASCC2 SPATC1L ZCCHC9 TCHP CHCHD5 GINS4 AKT1S1 MAML2 DOT1L LZTS2 BRSK1
PLPP5 SRRM4 MAP1LC3A PPP1R9B CCDC54 LNX1 PSRC1 LINC00467 PHF5A TRIM52 HAVCR2 ORAI1 TMEM209 NUDCD1 TOX2 FRMD5 MIR22HG ABCC11 NKD1 SLC22A16 TSPYL5 DIXDC1 GFM1 SCIN LMLN
TRIM15 UBE3B PAPLN KLC4 DUOXA1 RCCD1 MARVELD3 TIMD4 TMEM88 MTG1 CHMP4C SPECC1 DNER BPIFB1 REEP6 MAPK1IP1L OPN4 FOXQ1 MYL12B CAVIN3 PRRT2 MED8 AZIN2 MCM3AP-AS1 CSMD3
STK11IP FMNL2 FBXO32 TSGA13 PTPMT1 VASN ATG4A LRRC42 BATF2 DNTTIP1 NUS1 TOP1MT ANIB1 THEM4 SCGB3A2 DCD TWIST2 PRAP1 TMEM45B ADSS1 SENP8 MTFMT NOXO1 TMEM219 MSI2
OVCA2 SPNS2 TIPE1 ZNF57 TPRG1L GJB4 GOLT1A TMEM125 IQGAP3 ARHGEF19 BHLHE23 REG3G OSR1 CRYBG3 TMPRSS11B IL31RA AFAP1L1 CD109 CKS1BP7 ACTRT1 MUC17 GATA5 UBE2F CACUL1 SESN3
PIWIL4 LAYN PRIMA1 PWAR1 LINC00052 QTGAL RBFOX3 ARHGAP27P1 KCTD11 WIPF2 CCBE1 SPC24 LINC00662 IL23R YDJC LINC00342 SGO1 XXYLT1 RNF38 NCBP2AS2 RUNDC3B AMOT VKORC1L1 PEBP4 TMEM74
LINGO2 RASEF SLC5A8 DGKH GPR180 FSIP1 TRPV3 IFNLR1 CITED4 PAQR7 LINC00858 ADAMTS18 ASXL1 SYNPO2 RHOV DNAJB1P1 NLRP6 CLYBL PLPP4 MLKL NLRP7 APOBEC3A TMEM17 LIPH TUBB
LGI3 NAIF1 ARMC3 DLEU7 MARCHF8 ALKBH3 HOXA11-AS FOXK1 MTURN SACK1B ANKRD18A CERS6 MEIOB CASC2 CT47A11 PCSK9 GK5 NUTM1 FRMD3 ARHGAP30 TAB3 SGMS1 SEC14L3 IFNL2 H19
TRHDE-AS1 LINC00922 FBXL19-AS1 PICART1 NEK8 CXCL17 WDR62 MIR7-3HG ZNF875 RSPO1 ZNF326 MIF-AS1 STPG4 RABL3 IGSF10 DLX6-AS1 FAM133A TRARG1 CELIAC2 NANOS2 GADL1 ZC3H12D TSPAN33 RSPO2 CPP
CYCSP51 SERINC2 CFAP100 FAM111B HSD11B1L TMEM205 SBSN NEXN-AS1 RAB15 IL31 TIPE3 CCL4L1 BEND4 HES3 USP17L9P MIRLET7BHG ARLN CASC15 DUOXA2 MIRLET7A3 MIRLET7G MIR100 MIR106B MIR125B1 MIR125B2
MIR127 MIR128-2 MIR129-1 MIR148A MIR152 MIR154 MIR15A MIR16-1 MIR184 MIR185 MIR188 MIR192 MIR211 MIR215 MIR217 MIR224 MIR24-1 MIR26A1 MIR26B MIR296 MIR29C MIR302A MIR30B MIR30E MIR7-1
MIR7-2 MIR7-3 MIR9-3 MIR95 YBX3P1 MIAT ANKRD18B ZFAS1 MIR133B MIR326 MIR337 MIR342 MIR370 MIR372 MIR373 LNCR1 CISD2 MIR377 MIR424 MIR425 CT45A1 MIR31HG MIR448 MIR362 MIR363
MIR202 MIR432 MIR498 MIR520E MIR520F MIR500A MIR510 LINC00589 HYCC1 MIR483 MIR484 MIR455 LEF1-AS1 SNHG6 CASC16 NR2F2-AS1 MT1IP H3P16 LINC00598 LINC00273 CASTOR1 CT47A7 FOXD4L5 MIR545 MIR487B
MIR542 SNORA80E SNORD78 MIR421 MIR557 MIR563 MIR569 MIR570 MIR574 MIR576 MIR584 MIR590 MIR600 MIR601 MIR605 MIR616 MIR623 MIR625 MIR628 MIR629 MIR630 MIR92B MIG7 INS-IGF2 CASC8
LINC00163 CT47A10 CT47A9 CT47A8 CT47A6 CT47A5 CT47A4 CT47A3 CT47A2 CT47A1 MAGED4 SPANXA2 OIP5-AS1 NBAT1 LOC730101 CEMP1 MIR769 MIR766 MIR802 TSL MIR675 VTRNA2-1 MIR875 MIR374B MIR935
MIR940 MIR937 MIR944 MIR874 MIR939 MIR297 MIR365A IQANK1 VPS9D1-AS1 MSTO2P AGAP2-AS1 LINC00887 FOXO6 TRAP DIP LINC00426 CASC11 SLC9A3-AS1 MIR1275 MIR1915 MIR1247 MIR1258 MIR1207 MIR1269A MIR1827
MIR664A MIR1290 MIR1262 BABAM2-AS1 MIR718 MIR449C H3P41 MIR3182 MIR4301 MIR2861 MIR3127 MIR4326 MIR3196 MIR3917 MIR3662 MIR3666 MALINC1 LINC00963 NKX2-1-AS1 HOTAIRM1 LINC01234 LINC01354 TTN-AS1 LINC00665 ADAMTS9-AS2
CT47A12 EGFR-AS1 P2RX5-TAX1BP3 MIR4458 MIR3591 MIR4715 MIR4423 SPRY4-IT1 NNT-AS1 BED PCAT1 MIR5689 MIR5195 BANCR LINC-ROR APOBEC3A_B LINC01436 LSINCT5 BLACAT1 CASC9 GATA2-AS1 LINC01186 LINC01537 TRPM2-AS PCBP2-OT1
MIR7515 MIR6515 GHET1 LOC102723971 GATD3B LOC102724560 HAGLROS TP53COR1 MIR9500 MIR217HG GACAT3 UPK3B KCNK15-AS1 MDC1-AS1 SIRT1-AS LOC107987479 PRAL SNORD138 LOC110806263 LYNX1-SLURP2 MUC5B-AS1 LNCRNA-ATB RCC2-AS1 H3P8 H3P5

Disease: Carcinoma of lung
UMLS: C0684249
